# DSIF complex

Organism: Homo sapiens
Source: Harmonizome dataset GO Cellular Component Annotations 2023
Set type: cellular component
Association: gene-cellular component associations from curated gene annotations
Measurement: association by literature curation

A heterodimeric protein complex formed of Spt4 and Spt5 proteins which is expressed in eukaryotes from yeast to man. DSIF is an inhibitory elongation factor that promotes RNA polymerase II transcriptional pausing, but can also stimulate transcriptional elongation under certain conditions, and may play a role in RNA processing via its physical association with mRNA capping enzymes. (Gene Ontology, GO_0032044)

Genes (2):
SUPT4H1, SUPT5H

Link: http://amigo.geneontology.org/amigo/term/GO:0032044
